Organism: Homo sapiens
Source: ChEA3, Enrichr query co-occurrence library
Content: the 300 genes that most often appear with the factor in gene lists submitted for enrichment analysis

Co-occurring genes (298):
BHLHE40, FOS, EGR1, JUNB, DDIT4, DUSP12, JUN, NFKBIA, CDKN1A, IER3, CEBPD, ATF3, ZFP36, MYC, SGK1, SLC38A1, VEGFA, HMOX1, HOOK2, GADD45B, MT2A, TXNIP, NCOA3, LGALS1, FTH1,
NFIL3, KLF4, DDR2, JUND, IFITM3, MAFF, HSPB1, ITM2C, VIM, ANXA1, KLF6, S100A6, ADM, SOCS3, PPP1R15A, ERRFI1, GADD45A, THBS1, LGALS3, TIMP1, IRF1, FOSL2, CD44, DUSP6, BTG1,
ID1, CSTB, CCND1, B2M, ICAM1, GDF15, TNFAIP3, PHLDA1, SDC4, ID2, TGFBI, BCL6, RHOB, S100A10, PLAUR, MCL1, ANXA2, TRIB1, CCL2, ATF4, ACTB, ID3, TSC22D3, NDRG1, PRNP,
BTG2, LITAF, SERPINE1, RGS2, STAT1, HERPUD1, HSPA8, STAT3, SLC7A5, DDIT3, ZFP36L1, SQSTM1, C3, PTGS2, UBC, MRPS12, CCN1, S100A4, CXCL2, CXXC1, IER2, SOD2, IRS2, NUPR1, NAMPT,
IFITM2, LONP1, S100A11, PFKFB3, CTSB, TNFRSF12A, BCL3, CCN2, CD14, TRIB3, LDHA, CXCL10, ETS2, MTCH1, HIF1A, HSP90AA1, DUSP5, NFKBIZ, HSPA5, PLIN2, IL1B, FN1, S100A8, IER5, SLC3A2,
TGM2, AURKB, DLEC1, PXDN, CXCR4, NR4A1, GAPDH, GRN, S100A9, CITED2, APOE, ASNS, TAGLN2, IGFBP3, CD74, XBP1P1, MRPS7, SLC38A2, TINAGL1, PMAIP1, ISG15, LGALS3BP, LMNA, CEBPA, HSPA1A,
G0S2, TNFRSF1A, SPARC, MAFB, GPX1, EIF1, MTHFD2, TNFAIP2, TFRC, SLC25A21, FOSB, GADD45G, CTSS, TRAF3, KLF2, ANXA5, CD9, BASP1, GBP2, ACTG1, PIM3, AHNAK, ETS1, CTSD, CAV1,
TSPO, LCN2, SLC7A11, IFITM1, ACTN1, EMP1, EMP3, SLC2A1, EGR2, ZFP36L2, CXCL8, ARPC1B, CLU, CTDSP2, CXCL1, TUBB6, TUBA1A, NFKB1, ISG20, GLUL, COL1A1, NIBAN1, IFRD1, GLRX, CYP1B1,
CYBA, CTSH, PSAT1, CST3, GSN, H1-2, EIF4EBP1, KLF9, ALDOA, FABP5P1, ANGPTL4, LY6E, EPAS1, MKNK2, SERPINE2, HSPD1, PLAU, GATD3, HSP90AB1, KLF10, HBEGF, BAG3, IGFBP4, SRGN, LRIG1,
FCER1G, CHAC1, ENO1, CNTN1, DNPEP, IL6, TUBB2A, NPC2, COL4A1, CSRNP1, ASS1, FTL, NFE2L2, COTL1, PFN1, IRF8, ITGB2, HSPH1, TUBA1B, FKBP5, CD55, ACSL1, VSIG2, PKM, EPRS1,
GJA1, SLC2A3, IGFBP7, CTSC, FOSL1, MARCKSL1, SLC16A3, PHGDH, TGIF1, ARHGDIB, CCL5, RND3, TIMP2, TIMP3, CLIC4, PSMB9, ABCA1, TOX4, HSP90B1, MYH9, CFL1, CCND2, INSIG1, ALOX5AP, LAPTM5,
CD63, SOX4, IRF7, IFIT3, SERPINB8, RUNX1, TNFRSF1B, UPP1, PLK2, IFI30, BIRC3, TYROBP, SH3BGRL3, GPNMB, PRDX1, PNRC1, MAP3K8, CKB, POLR1G, SMAD7, TMSB10, MGST1, TLR2

Transcription factor: CEBPB (CCAAT enhancer binding protein beta)
